GO0004869 cysteine type endopeptidase inhibitor activity
Homo sapiens, miEAA, miRWalk GO mature

microRNAs (31):
- hsa-let-7a-5p
- hsa-let-7b-5p
- hsa-miR-101-3p
- hsa-miR-10a-5p
- hsa-miR-1226-3p
- hsa-miR-125b-2-3p
- hsa-miR-128-3p
- hsa-miR-1301-3p
- hsa-miR-132-3p
- hsa-miR-148b-3p
- hsa-miR-149-5p
- hsa-miR-17-5p
- hsa-miR-181a-5p
- hsa-miR-186-5p
- hsa-miR-203a-3p
- hsa-miR-218-5p
- hsa-miR-221-3p
- hsa-miR-26a-5p
- hsa-miR-26b-5p
- hsa-miR-30c-5p
- hsa-miR-320a-3p
- hsa-miR-335-5p
- hsa-miR-34a-5p
- hsa-miR-423-5p
- hsa-miR-425-5p
- hsa-miR-484
- hsa-miR-542-3p
- hsa-miR-615-3p
- hsa-miR-708-5p
- hsa-miR-877-5p
- hsa-miR-93-5p
